microRNA set: mir-881
Organism: Rattus norvegicus
Source: miEAA, miRBase Family precursor

microRNAs (1):
- rno-mir-881
